# positive regulation of gap junction assembly (GO:1903598)

Organism: Mus musculus
Source: miEAA, GO Annotations indirect mature

microRNAs (23):
- mmu-miR-3473c
- mmu-miR-326-3p
- mmu-miR-664-3p
- mmu-miR-297a-5p
- mmu-miR-124-3p
- mmu-miR-301b-3p
- mmu-miR-330-5p
- mmu-miR-3971
- mmu-miR-1894-5p
- mmu-miR-706
- mmu-miR-760-5p
- mmu-miR-17-5p
- mmu-miR-539-5p
- mmu-miR-203-3p
- mmu-miR-34b-3p
- mmu-miR-344d-3p
- mmu-miR-340-5p
- mmu-miR-410-3p
- mmu-miR-1298-5p
- mmu-miR-124-5p
- mmu-miR-19b-3p
- mmu-miR-327
- mmu-miR-344e-3p
